Organism: Homo sapiens
Source: Harmonizome dataset InterPro Predicted Protein Domain Annotations
Set type: protein domain
Association: protein-protein domain associations by sequence similarity to domain signatures
Measurement: association by computational motif search

Genes (16):
DENND4B, DENND2B, DENND1C, DENND1A, DENND2A, SBF1, DENND2C, DENND4A, DENND2D, SBF2, DENND3, DENND5B, DENND4C, MADD, DENND1B, DENND5A

Set: DENN domain
Link: https://www.ebi.ac.uk/interpro/entry/IPR001194
